Organism: Mus musculus
Source: MSigDB 2026.2.Mm, Mammalian Phenotype Ontology

Members (8):
- Angptl7 (angiopoietin-like 7)
- Bloc1s2 (biogenesis of lysosomal organelles complex-1, subunit 2)
- Crbn (cereblon)
- Dhfr (dihydrofolate reductase)
- Ercc1 (excision repair cross-complementing rodent repair deficiency, complementation group 1)
- Fanci (Fanconi anemia, complementation group I)
- Ifng (interferon gamma)
- Rnase2a (ribonuclease, RNase A family, 2A (liver, eosinophil-derived neurotoxin))

Set: MP_DECREASED_GRANULOCYTE_MONOCYTE_PROGENITOR_CELL_NUMBER
reduction in the number of a hematopoietic progenitor cell that is committed to the granulocyte and monocyte lineages; these cells are CD123-positive, and do not express Gata1 or Gata2 but do express C/EBPa, and Pu.1
Exact source: MP:0013697
